TG(18:4(6Z,9Z,12Z,15Z)/16:0/18:4(6Z,9Z,12Z,15Z))
Homo sapiens, Harmonizome dataset HMDB Metabolites of Enzymes

Link: http://www.hmdb.ca/metabolites/HMDB55369
Set type: metabolite
Association: protein-metabolite associations by manual literature curation
Measurement: association by literature curation

Genes (34):
MOGAT3, P4HB, MOGAT1, SLC27A1, CD36, CETP, CEL, MGLL, APOC3, CPT1B, APOA1, PNPLA3, CPT2, APOA5, MOGAT2, APOA4, LIPC, DGAT1, PNLIP, LIPG, LIPA, MTTP, PNPLA4, DGAT2, LPL,
PNLIPRP1, PNLIPRP2, CES1, LIPF, APOB, CPT1A, PLB1, APOE, LIPE
